Disease: spermatogenic failure 87
Species: Homo sapiens
Database: Rat Genome Database disease ontology annotations
Description: A spermatogenic failure characterized by total fertilization failure due to inability of mutant sperm to penetrate the zona pellucida that has material basis in homozygous mutation in the ACR gene on chromosome 22q13.33.
Identifier: DOID:0070586
Synonyms: SPGF87
Parent terms: is a autosomal recessive disease; is a spermatogenic failure
Evidence codes: IAGP association of genotype and phenotype

Genes annotated directly (1):
- ACR (acrosin): IAGP from ClinVar; IAGP from OMIM
